ZXDB (zinc finger X-linked duplicated B)
Homo sapiens, ChEA3 tissue library, other lower GI

Content: genes co-expressed with the factor in samples of this tissue

Co-expressed genes (300):
ZBTB33, ATAD1, MANEA, BPNT2, CCNJ, WDR26, PURB, TRMT1L, FAM8A1, FBXO11, IPO7, MOSPD2, PPP3R1, UBE2D3, SMIM13, ADAM10, CPNE3, LYSMD3, ZBTB6, USO1, PRDM10, PTPN11, RANBP6, CHIC1, PRKCI,
RB1, IMPACT, ABCE1, MARCHF5, CDC50A, RIMOC1, ZNF449, PRKAR1A, CGGBP1, RNF139, FKTN, FMR1, ZFP28, BMI1, GTF2A1, CNOT6, ZNF146, C5orf22, HSPA13, ZNF25, DDX6, UHMK1, PPP1CB, TIGD7, SLC25A46,
TMX3, ZNF770, BBS10, NXT2, SLC30A6, POT1, GABPA, TRAPPC13, PAIP1, ZBTB21, LEMD3, G3BP2, NRAS, ZBTB26, RAB5A, FRS2, TAF5, PPP2R5E, MSL2, NDFIP1, VAMP7, RBBP9, GNPDA2, HS2ST1, AC069282.6,
ANKRD13C, KLHL9, RAB12, TRPC1, NEDD1, RBM27, CBFB, CALM2P2, SIRT1, RNF38, ZMPSTE24, ZHX1, TRUB1, RBM18, YWHAZ, TMED8, SLC36A4, UBA3, SOCS4, TNPO1, PIGK, POLR2M, LANCL1, TNKS2, RWDD4,
CACNA2D1, FBXL3, DESI2, C2CD5, PDCD6IP, PRKAA1, PRPS1P2, TMEM263, DDX3X, NAA30, ZFP1, C5orf15, TMED7, PPP3CB, QKI, FHIP2A, SMARCAD1, DCAF17, STRN, PCMTD2, UBA5, UBQLN1, MIS12, MAP3K7, SLC19A2,
TMED10, DCUN1D4, HAUS6, DIMT1, BTBD1, NUFIP2, FBXO30, IGIP, MYSM1, ZBTB1, DPP8, SMARCA5, CANX, RAB11FIP2, SCYL2, DCK, CD46, NMD3, MOB1B, RRM2B, SS18, GOLT1B, TWF1, PPTC7, TBC1D15,
ZNF354C, VPS26A, ETV3, TUBE1, TRAPPC6B, PPP4R3B, KCTD9, ZDHHC17, MBTD1, RP3-468K18.6, IKZF5, WDR36, INTS2, UBE2G1, MTX3, DCLRE1A, OSBPL11, EXOC8, TMX1, TMED2, MAP3K2, SCOC, SLC25A36, EPM2AIP1, RNF11,
SGPP1, UBE2D1, ZC3H7A, PAX6, MMGT1, BNIP2, OTUD4, ETAA1, C6orf120, FAM20B, GTF2H2C_2, STAM2, TFB2M, BCLAF1, RNF146, RMP64, SYNCRIP, ACTR2, SLC71A1, CLDN12, WDR47, ERGIC2, RAD23B, ARPP19, LIG4,
SEL1L, CATSPERE, RAB10, MICU2, ZNF41, SLC35A5, CAPZA1, ZBTB11, MBLAC2, ZMYND11, YES1, MTFR1, VN1R83P, RP11-526D8.11, PJA2, AGPS, PTAR1, FAR1, YIPF6, GPR180, RP11-603J24.9, RPRD1A, TADA1, CLDND1, RCOR3,
PLEKHA8, LIN9, ZBTB41, GNAQ, MEX3C, GXYLT1, AGL, SLC22A15, STYX, ELMOD2, NFYA, ARL1, ZBTB2, POLI, TMEM123, CDC23, TRIM23, RP11-835E18.4, CPOX, ZNF24, LATS1, SPATA31H1, YOD1, FAM76B, KPNA4,
MBTPS2, SLC25A40, G3BP1, TMEM184C, SAMTOR, PAQR3, HCFC2, SPCS3, RCHY1, MTMR6, UBA6, MFAP3, CNEP1R1, VAMP4, SLAIN2, CLIC4, SOS1, TTC14, LARP4, EXOC5, SEPTIN10, VN1R81P, TAS2R20, CUL2, FCF1P2,
CTC-493P15.2, ZNF12, FAM199X, ZKSCAN8, UBE2E1, TBCEL, WDR44, PRPF39, DCAF16, YAP1, ELOCP19, ZFP69, LTN1, AP1G1, CERT1, RBAK, LRP11, UBXN7, CTD-2623N2.3, UBE4A, ZNF670, GUF1, SNX14, BRAF, TIPRL
